# CRENOLANIB

Organism: Homo sapiens
Source: DGIdb

Targets (11):
- ALK (ALK receptor tyrosine kinase): inhibitor; MyCancerGenomeClinicalTrial
- CBL (Cbl proto-oncogene): JAX-CKB
- CSF1R (colony stimulating factor 1 receptor): inhibitor; GuideToPharmacology
- FLT3 (fms related receptor tyrosine kinase 3): inhibitor; CGI, CIViC, ChEMBL, DoCM, GuideToPharmacology, JAX-CKB, MyCancerGenomeClinicalTrial, OncoKB
- IDH1 (isocitrate dehydrogenase (NADP(+)) 1): JAX-CKB
- IDH2 (isocitrate dehydrogenase (NADP(+)) 2): JAX-CKB
- KIT (KIT proto-oncogene, receptor tyrosine kinase): inhibitor; GuideToPharmacology, JAX-CKB
- MET (MET proto-oncogene, receptor tyrosine kinase): inhibitor; MyCancerGenomeClinicalTrial
- PDGFRA (platelet derived growth factor receptor alpha): inhibitor; CGI, CIViC, ChEMBL, DoCM, GuideToPharmacology, MyCancerGenome, TTD
- PDGFRB (platelet derived growth factor receptor beta): inhibitor; ChEMBL, GuideToPharmacology
- SRC (SRC proto-oncogene, non-receptor tyrosine kinase): TTD
